# trichuriasis

Organism: Mus musculus
Source: Rat Genome Database disease ontology annotations
Evidence codes: IMP mutant phenotype; ISO sequence orthology

A parasitic helminthiasis infectious disease that involves parasitic infection located in intestine in humans, has material basis in Trichuris trichiura, which is transmitted by ingestion of food contaminated with egg-carrying soil. The infection has symptom abdominal pain, has symptom diarrhea, has symptom rectal prolapse and has symptom growth retardation.

Genes annotated directly (3):
- Tslp (thymic stromal lymphopoietin): susceptibility, IMP PMID:19273626
- Ifng (interferon gamma): ISO from CTD PMID:20864659
- Mpo (myeloperoxidase): ISO from CTD PMID:20864659

Identifier: DOID:1252
Synonyms: infection by Trichuris trichura; trichocephaliases; Trichocephaliasis; Trichuriases; Trichuriasis infection; trichuris trichiura infection
Parent terms: is a intestinal disease; is a Enoplida Infections
